Organism: Homo sapiens
Source: miEAA, miRTarBase mature

microRNAs (55):
- hsa-miR-6072
- hsa-miR-141-5p
- hsa-miR-32-5p
- hsa-miR-3124-3p
- hsa-miR-340-5p
- hsa-miR-6775-3p
- hsa-miR-92b-3p
- hsa-miR-367-3p
- hsa-miR-658
- hsa-miR-137-3p
- hsa-miR-92a-3p
- hsa-miR-6086
- hsa-miR-4268
- hsa-miR-25-3p
- hsa-miR-4537
- hsa-miR-377-5p
- hsa-miR-1207-3p
- hsa-miR-5589-3p
- hsa-miR-3074-5p
- hsa-miR-5582-3p
- hsa-miR-548a-3p
- hsa-miR-1227-3p
- hsa-miR-6516-5p
- hsa-miR-6891-3p
- hsa-miR-328-3p
- hsa-miR-363-3p
- hsa-miR-7152-5p
- hsa-miR-3163
- hsa-miR-8073
- hsa-miR-548ar-3p
- hsa-miR-4448
- hsa-miR-5002-3p
- hsa-miR-550b-2-5p
- hsa-miR-6792-3p
- hsa-miR-548e-3p
- hsa-miR-1291
- hsa-miR-455-3p
- hsa-miR-548f-3p
- hsa-miR-548az-3p
- hsa-miR-4252
- hsa-miR-221-5p
- hsa-miR-744-5p
- hsa-miR-1343-3p
- hsa-miR-6851-3p
- hsa-miR-659-3p
- hsa-miR-29b-2-5p
- hsa-miR-5186
- hsa-miR-6783-3p
- hsa-miR-6772-3p
- hsa-miR-4691-5p
- hsa-miR-6749-3p
- hsa-miR-299-5p
- hsa-miR-25-5p
- hsa-miR-6499-3p
- hsa-miR-1247-3p

microRNA set: SLX4
